Blood group Rh(D) polypeptide (RHD)
Therapeutic Target Database, clinical trial target

Gene: RHD
Synonyms: Rhesus D antigen; RhPII; Rh polypeptide 2; RHXIII; RHD; CD240D
Class: Ammonia transporter channel
Function: May be part of an oligomeric complex which is likely to have a transport or channel function in the erythrocyte membrane.

Drugs by highest clinical status
Phase 2/3: Roledumab
Discontinued in Phase 2: Rozrolimupab
